# deacylase activity

Organism: Homo sapiens
Source: Gene Ontology annotations
Aspect: molecular function
Evidence codes: IBA biological aspect of ancestor; IDA direct assay

Catalysis of the reaction: R-CO-X + H2O = R-COOH + HX, hydrolysis of an acyl group or groups from a substrate molecule.

Genes annotated directly (1):
- PGAP1 (post-GPI attachment to proteins inositol deacylase 1): enables, IDA PMID:24784135; IDA PMID:38167496; IBA

Further genes annotated to more specific terms (80):
AADAC, AARS1, AARS2, AARSD1, ABCD1, ABCD2, ABCD3, ACAA2, ACOT1, ACOT11, ACOT12, ACOT13, ACOT2, ACOT4, ACOT6, ACOT7, ACOT8, ACOT9, ACSBG2, ADPRS, AMDHD2, BAAT, CES1, CES2, CLN5,
CLYBL, DESI1, DESI2, DTD1, DTD2, ESD, HADHA, HDAC1, HDAC10, HDAC11, HDAC2, HDAC3, HDAC4, HDAC5, HDAC6, HDAC7, HDAC8, HDAC9, HIBCH, IARS1, IARS2, LARS1, LARS2, LOC344967, MACROD1,
MACROD2, MBLAC2, MIER1, MIER2, MTA2, NDST1, NDST2, NDST3, NDST4, OARD1, OLAH, PIGL, PLA2G6, PPT1, PPT2, PRORSD1P, SIRT1, SIRT2, SIRT3, SIRT4, SIRT5, SIRT6, SIRT7, SUDS3, TARS2,
THEM4, THEM5, VARS1, VARS2, YDJC

Identifier: GO:0160215
Parent terms: is a catalytic activity
Child terms with annotated genes: aminoacyl-tRNA deacylase activity (13); acyl-CoA hydrolase activity (30); deacetylase activity (37); NAD-dependent protein lysine deacylase activity (6); protein lysine delactylase activity (3)
